Factor: HIF1A (hypoxia inducible factor 1 subunit alpha) (part 4 of 9)
Species: Homo sapiens
Database: GTRD 20.06
Method: at least one ChIP-seq meta-cluster of the factor in the promoter, -1000 to +100 bp from the transcription start site

Bound genes, continued:
ENSG00000244300, ENSG00000244461, ENSG00000244479, ENSG00000244480, ENSG00000244493, ENSG00000244513, ENSG00000244541, ENSG00000244560, ENSG00000244573, ENSG00000244619, ENSG00000244627, ENSG00000244649, ENSG00000244652, ENSG00000244668, ENSG00000244682, ENSG00000244730, ENSG00000244879, ENSG00000245059, ENSG00000245112, ENSG00000245261, ENSG00000245281, ENSG00000245322, ENSG00000245330, ENSG00000245385, ENSG00000245468,
ENSG00000245526, ENSG00000245552, ENSG00000245694, ENSG00000245750, ENSG00000245768, ENSG00000245904, ENSG00000245910, ENSG00000245958, ENSG00000245970, ENSG00000246095, ENSG00000246250, ENSG00000246263, ENSG00000246283, ENSG00000246323, ENSG00000246334, ENSG00000246560, ENSG00000246596, ENSG00000246877, ENSG00000246889, ENSG00000246898, ENSG00000246982, ENSG00000247199, ENSG00000247317, ENSG00000247324, ENSG00000247570,
ENSG00000247699, ENSG00000247735, ENSG00000247844, ENSG00000248015, ENSG00000248050, ENSG00000248092, ENSG00000248101, ENSG00000248118, ENSG00000248121, ENSG00000248122, ENSG00000248127, ENSG00000248161, ENSG00000248184, ENSG00000248222, ENSG00000248227, ENSG00000248235, ENSG00000248238, ENSG00000248275, ENSG00000248278, ENSG00000248288, ENSG00000248334, ENSG00000248408, ENSG00000248444, ENSG00000248461, ENSG00000248503,
ENSG00000248515, ENSG00000248517, ENSG00000248538, ENSG00000248587, ENSG00000248621, ENSG00000248668, ENSG00000248692, ENSG00000248693, ENSG00000248696, ENSG00000248702, ENSG00000248725, ENSG00000248727, ENSG00000248740, ENSG00000248770, ENSG00000248799, ENSG00000248807, ENSG00000248821, ENSG00000248840, ENSG00000248861, ENSG00000248925, ENSG00000248966, ENSG00000248986, ENSG00000248993, ENSG00000248996, ENSG00000249051,
ENSG00000249055, ENSG00000249069, ENSG00000249071, ENSG00000249085, ENSG00000249116, ENSG00000249129, ENSG00000249141, ENSG00000249189, ENSG00000249209, ENSG00000249216, ENSG00000249240, ENSG00000249249, ENSG00000249289, ENSG00000249301, ENSG00000249307, ENSG00000249312, ENSG00000249330, ENSG00000249345, ENSG00000249352, ENSG00000249367, ENSG00000249372, ENSG00000249378, ENSG00000249421, ENSG00000249485, ENSG00000249494,
ENSG00000249514, ENSG00000249525, ENSG00000249540, ENSG00000249572, ENSG00000249590, ENSG00000249599, ENSG00000249623, ENSG00000249650, ENSG00000249673, ENSG00000249679, ENSG00000249738, ENSG00000249740, ENSG00000249743, ENSG00000249745, ENSG00000249761, ENSG00000249772, ENSG00000249776, ENSG00000249820, ENSG00000249834, ENSG00000249846, ENSG00000249898, ENSG00000249920, ENSG00000249947, ENSG00000249960, ENSG00000249967,
ENSG00000249976, ENSG00000249996, ENSG00000250039, ENSG00000250045, ENSG00000250048, ENSG00000250061, ENSG00000250100, ENSG00000250115, ENSG00000250147, ENSG00000250159, ENSG00000250200, ENSG00000250222, ENSG00000250247, ENSG00000250264, ENSG00000250282, ENSG00000250299, ENSG00000250330, ENSG00000250343, ENSG00000250349, ENSG00000250362, ENSG00000250400, ENSG00000250455, ENSG00000250508, ENSG00000250517, ENSG00000250519,
ENSG00000250522, ENSG00000250529, ENSG00000250600, ENSG00000250613, ENSG00000250622, ENSG00000250629, ENSG00000250634, ENSG00000250644, ENSG00000250646, ENSG00000250654, ENSG00000250658, ENSG00000250666, ENSG00000250672, ENSG00000250727, ENSG00000250740, ENSG00000250762, ENSG00000250770, ENSG00000250771, ENSG00000250815, ENSG00000250825, ENSG00000250850, ENSG00000250853, ENSG00000250886, ENSG00000250900, ENSG00000250910,
ENSG00000250929, ENSG00000250938, ENSG00000250973, ENSG00000250979, ENSG00000251003, ENSG00000251011, ENSG00000251026, ENSG00000251079, ENSG00000251131, ENSG00000251151, ENSG00000251161, ENSG00000251187, ENSG00000251196, ENSG00000251209, ENSG00000251229, ENSG00000251234, ENSG00000251235, ENSG00000251273, ENSG00000251276, ENSG00000251284, ENSG00000251288, ENSG00000251298, ENSG00000251301, ENSG00000251357, ENSG00000251361,
ENSG00000251363, ENSG00000251396, ENSG00000251405, ENSG00000251445, ENSG00000251477, ENSG00000251504, ENSG00000251508, ENSG00000251516, ENSG00000251535, ENSG00000251537, ENSG00000251550, ENSG00000251569, ENSG00000251583, ENSG00000251585, ENSG00000251604, ENSG00000251614, ENSG00000251666, ENSG00000251670, ENSG00000251685, ENSG00000251802, ENSG00000251844, ENSG00000252139, ENSG00000252211, ENSG00000252238, ENSG00000252284,
ENSG00000252296, ENSG00000252473, ENSG00000252787, ENSG00000252804, ENSG00000252839, ENSG00000252868, ENSG00000252888, ENSG00000253041, ENSG00000253105, ENSG00000253125, ENSG00000253133, ENSG00000253172, ENSG00000253173, ENSG00000253225, ENSG00000253227, ENSG00000253266, ENSG00000253318, ENSG00000253320, ENSG00000253329, ENSG00000253330, ENSG00000253379, ENSG00000253383, ENSG00000253390, ENSG00000253395, ENSG00000253401,
ENSG00000253422, ENSG00000253438, ENSG00000253445, ENSG00000253455, ENSG00000253477, ENSG00000253512, ENSG00000253516, ENSG00000253535, ENSG00000253543, ENSG00000253549, ENSG00000253552, ENSG00000253553, ENSG00000253569, ENSG00000253577, ENSG00000253582, ENSG00000253603, ENSG00000253610, ENSG00000253618, ENSG00000253633, ENSG00000253653, ENSG00000253666, ENSG00000253669, ENSG00000253677, ENSG00000253683, ENSG00000253695,
ENSG00000253698, ENSG00000253720, ENSG00000253760, ENSG00000253777, ENSG00000253784, ENSG00000253819, ENSG00000253822, ENSG00000253852, ENSG00000253865, ENSG00000253882, ENSG00000253894, ENSG00000253899, ENSG00000253912, ENSG00000253917, ENSG00000253919, ENSG00000253937, ENSG00000253959, ENSG00000253966, ENSG00000253981, ENSG00000253997, ENSG00000254010, ENSG00000254027, ENSG00000254063, ENSG00000254105, ENSG00000254112,
ENSG00000254114, ENSG00000254140, ENSG00000254151, ENSG00000254173, ENSG00000254195, ENSG00000254233, ENSG00000254247, ENSG00000254255, ENSG00000254262, ENSG00000254271, ENSG00000254275, ENSG00000254279, ENSG00000254286, ENSG00000254297, ENSG00000254320, ENSG00000254333, ENSG00000254348, ENSG00000254363, ENSG00000254387, ENSG00000254450, ENSG00000254467, ENSG00000254481, ENSG00000254483, ENSG00000254552, ENSG00000254553,
ENSG00000254554, ENSG00000254583, ENSG00000254601, ENSG00000254607, ENSG00000254610, ENSG00000254635, ENSG00000254638, ENSG00000254670, ENSG00000254678, ENSG00000254692, ENSG00000254699, ENSG00000254702, ENSG00000254732, ENSG00000254762, ENSG00000254779, ENSG00000254786, ENSG00000254791, ENSG00000254842, ENSG00000254853, ENSG00000254854, ENSG00000254855, ENSG00000254860, ENSG00000254871, ENSG00000254887, ENSG00000254890,
ENSG00000254906, ENSG00000254915, ENSG00000254929, ENSG00000254938, ENSG00000254953, ENSG00000254973, ENSG00000254974, ENSG00000254976, ENSG00000254979, ENSG00000255014, ENSG00000255045, ENSG00000255050, ENSG00000255073, ENSG00000255085, ENSG00000255104, ENSG00000255115, ENSG00000255121, ENSG00000255136, ENSG00000255139, ENSG00000255144, ENSG00000255145, ENSG00000255166, ENSG00000255193, ENSG00000255194, ENSG00000255198,
ENSG00000255200, ENSG00000255204, ENSG00000255207, ENSG00000255220, ENSG00000255232, ENSG00000255234, ENSG00000255236, ENSG00000255254, ENSG00000255267, ENSG00000255270, ENSG00000255292, ENSG00000255293, ENSG00000255299, ENSG00000255311, ENSG00000255313, ENSG00000255326, ENSG00000255327, ENSG00000255339, ENSG00000255369, ENSG00000255370, ENSG00000255400, ENSG00000255427, ENSG00000255432, ENSG00000255439, ENSG00000255443,
ENSG00000255489, ENSG00000255507, ENSG00000255508, ENSG00000255513, ENSG00000255517, ENSG00000255518, ENSG00000255547, ENSG00000255552, ENSG00000255563, ENSG00000255568, ENSG00000255595, ENSG00000255606, ENSG00000255641, ENSG00000255663, ENSG00000255666, ENSG00000255669, ENSG00000255790, ENSG00000255819, ENSG00000255835, ENSG00000255838, ENSG00000255864, ENSG00000255872, ENSG00000255892, ENSG00000255899, ENSG00000255921,
ENSG00000255965, ENSG00000255966, ENSG00000255968, ENSG00000255977, ENSG00000255992, ENSG00000256007, ENSG00000256028, ENSG00000256030, ENSG00000256035, ENSG00000256073, ENSG00000256083, ENSG00000256098, ENSG00000256100, ENSG00000256128, ENSG00000256155, ENSG00000256164, ENSG00000256196, ENSG00000256206, ENSG00000256221, ENSG00000256237, ENSG00000256248, ENSG00000256276, ENSG00000256292, ENSG00000256311, ENSG00000256377,
ENSG00000256378, ENSG00000256407, ENSG00000256448, ENSG00000256482, ENSG00000256500, ENSG00000256514, ENSG00000256540, ENSG00000256566, ENSG00000256591, ENSG00000256594, ENSG00000256627, ENSG00000256630, ENSG00000256632, ENSG00000256646, ENSG00000256650, ENSG00000256678, ENSG00000256717, ENSG00000256725, ENSG00000256742, ENSG00000256810, ENSG00000256825, ENSG00000256861, ENSG00000256943, ENSG00000256950, ENSG00000256966,
ENSG00000256972, ENSG00000256982, ENSG00000257037, ENSG00000257052, ENSG00000257114, ENSG00000257129, ENSG00000257135, ENSG00000257137, ENSG00000257155, ENSG00000257164, ENSG00000257191, ENSG00000257221, ENSG00000257225, ENSG00000257252, ENSG00000257302, ENSG00000257303, ENSG00000257327, ENSG00000257345, ENSG00000257355, ENSG00000257379, ENSG00000257389, ENSG00000257433, ENSG00000257477, ENSG00000257488, ENSG00000257489,
ENSG00000257497, ENSG00000257507, ENSG00000257512, ENSG00000257520, ENSG00000257531, ENSG00000257545, ENSG00000257599, ENSG00000257622, ENSG00000257649, ENSG00000257680, ENSG00000257683, ENSG00000257718, ENSG00000257720, ENSG00000257763, ENSG00000257767, ENSG00000257800, ENSG00000257808, ENSG00000257818, ENSG00000257830, ENSG00000257839, ENSG00000257844, ENSG00000257878, ENSG00000257884, ENSG00000257896, ENSG00000257900,
ENSG00000257921, ENSG00000257935, ENSG00000257953, ENSG00000258017, ENSG00000258033, ENSG00000258038, ENSG00000258048, ENSG00000258072, ENSG00000258077, ENSG00000258082, ENSG00000258101, ENSG00000258114, ENSG00000258120, ENSG00000258130, ENSG00000258179, ENSG00000258186, ENSG00000258230, ENSG00000258253, ENSG00000258256, ENSG00000258285, ENSG00000258304, ENSG00000258311, ENSG00000258325, ENSG00000258376, ENSG00000258384,
ENSG00000258392, ENSG00000258404, ENSG00000258408, ENSG00000258427, ENSG00000258446, ENSG00000258457, ENSG00000258465, ENSG00000258469, ENSG00000258476, ENSG00000258485, ENSG00000258493, ENSG00000258503, ENSG00000258507, ENSG00000258519, ENSG00000258529, ENSG00000258535, ENSG00000258536, ENSG00000258539, ENSG00000258541, ENSG00000258563, ENSG00000258566, ENSG00000258568, ENSG00000258569, ENSG00000258571, ENSG00000258577,
ENSG00000258582, ENSG00000258590, ENSG00000258623, ENSG00000258628, ENSG00000258633, ENSG00000258650, ENSG00000258653, ENSG00000258655, ENSG00000258658, ENSG00000258665, ENSG00000258674, ENSG00000258677, ENSG00000258689, ENSG00000258691, ENSG00000258692, ENSG00000258704, ENSG00000258711, ENSG00000258728, ENSG00000258743, ENSG00000258744, ENSG00000258748, ENSG00000258754, ENSG00000258774, ENSG00000258776, ENSG00000258777,
ENSG00000258790, ENSG00000258793, ENSG00000258796, ENSG00000258809, ENSG00000258854, ENSG00000258856, ENSG00000258881, ENSG00000258892, ENSG00000258894, ENSG00000258900, ENSG00000258901, ENSG00000258924, ENSG00000258935, ENSG00000258955, ENSG00000258957, ENSG00000258960, ENSG00000258982, ENSG00000258989, ENSG00000258993, ENSG00000258998, ENSG00000258999, ENSG00000259003, ENSG00000259022, ENSG00000259023, ENSG00000259033,
ENSG00000259053, ENSG00000259054, ENSG00000259059, ENSG00000259060, ENSG00000259066, ENSG00000259068, ENSG00000259078, ENSG00000259080, ENSG00000259088, ENSG00000259098, ENSG00000259109, ENSG00000259115, ENSG00000259117, ENSG00000259130, ENSG00000259132, ENSG00000259142, ENSG00000259144, ENSG00000259164, ENSG00000259167, ENSG00000259171, ENSG00000259215, ENSG00000259235, ENSG00000259242, ENSG00000259251, ENSG00000259265,
ENSG00000259288, ENSG00000259316, ENSG00000259319, ENSG00000259347, ENSG00000259348, ENSG00000259349, ENSG00000259354, ENSG00000259372, ENSG00000259380, ENSG00000259404, ENSG00000259416, ENSG00000259424, ENSG00000259425, ENSG00000259434, ENSG00000259441, ENSG00000259459, ENSG00000259461, ENSG00000259467, ENSG00000259474, ENSG00000259475, ENSG00000259498, ENSG00000259522, ENSG00000259550, ENSG00000259562, ENSG00000259564,
ENSG00000259570, ENSG00000259572, ENSG00000259577, ENSG00000259580, ENSG00000259595, ENSG00000259609, ENSG00000259630, ENSG00000259641, ENSG00000259664, ENSG00000259669, ENSG00000259675, ENSG00000259676, ENSG00000259685, ENSG00000259687, ENSG00000259695, ENSG00000259699, ENSG00000259700, ENSG00000259702, ENSG00000259712, ENSG00000259717, ENSG00000259753, ENSG00000259784, ENSG00000259786, ENSG00000259788, ENSG00000259826,
ENSG00000259827, ENSG00000259843, ENSG00000259844, ENSG00000259848, ENSG00000259863, ENSG00000259864, ENSG00000259867, ENSG00000259897, ENSG00000259943, ENSG00000259953, ENSG00000259984, ENSG00000260000, ENSG00000260005, ENSG00000260007, ENSG00000260012, ENSG00000260018, ENSG00000260057, ENSG00000260068, ENSG00000260081, ENSG00000260093, ENSG00000260101, ENSG00000260148, ENSG00000260156, ENSG00000260170, ENSG00000260173,
ENSG00000260174, ENSG00000260209, ENSG00000260213, ENSG00000260219, ENSG00000260223, ENSG00000260233, ENSG00000260239, ENSG00000260249, ENSG00000260274, ENSG00000260281, ENSG00000260282, ENSG00000260285, ENSG00000260302, ENSG00000260328, ENSG00000260338, ENSG00000260342, ENSG00000260345, ENSG00000260350, ENSG00000260352, ENSG00000260404, ENSG00000260411, ENSG00000260420, ENSG00000260430, ENSG00000260443, ENSG00000260455,
ENSG00000260475, ENSG00000260488, ENSG00000260493, ENSG00000260498, ENSG00000260519, ENSG00000260526, ENSG00000260537, ENSG00000260549, ENSG00000260565, ENSG00000260572, ENSG00000260608, ENSG00000260622, ENSG00000260641, ENSG00000260650, ENSG00000260657, ENSG00000260669, ENSG00000260678, ENSG00000260702, ENSG00000260706, ENSG00000260714, ENSG00000260729, ENSG00000260735, ENSG00000260742, ENSG00000260774, ENSG00000260776,
ENSG00000260778, ENSG00000260782, ENSG00000260806, ENSG00000260828, ENSG00000260851, ENSG00000260861, ENSG00000260874, ENSG00000260899, ENSG00000260908, ENSG00000260910, ENSG00000260924, ENSG00000260927, ENSG00000260976, ENSG00000260992, ENSG00000261002, ENSG00000261029, ENSG00000261045, ENSG00000261054, ENSG00000261067, ENSG00000261071, ENSG00000261102, ENSG00000261130, ENSG00000261147, ENSG00000261202, ENSG00000261215,
ENSG00000261220, ENSG00000261227, ENSG00000261242, ENSG00000261303, ENSG00000261326, ENSG00000261349, ENSG00000261420, ENSG00000261423, ENSG00000261427, ENSG00000261429, ENSG00000261431, ENSG00000261439, ENSG00000261459, ENSG00000261485, ENSG00000261487, ENSG00000261522, ENSG00000261553, ENSG00000261575, ENSG00000261595, ENSG00000261604, ENSG00000261606, ENSG00000261611, ENSG00000261635, ENSG00000261647, ENSG00000261711,
ENSG00000261717, ENSG00000261732, ENSG00000261759, ENSG00000261761, ENSG00000261804, ENSG00000261832, ENSG00000261884, ENSG00000261886, ENSG00000262001, ENSG00000262008, ENSG00000262067, ENSG00000262097, ENSG00000262099, ENSG00000262302, ENSG00000262304, ENSG00000262322, ENSG00000262481, ENSG00000262518, ENSG00000262539, ENSG00000262560, ENSG00000262583, ENSG00000262587, ENSG00000262633, ENSG00000262660, ENSG00000262681,
ENSG00000262691, ENSG00000262708, ENSG00000262728, ENSG00000262801, ENSG00000262879, ENSG00000262903, ENSG00000263017, ENSG00000263020, ENSG00000263063, ENSG00000263082, ENSG00000263096, ENSG00000263126, ENSG00000263189, ENSG00000263199, ENSG00000263212, ENSG00000263219, ENSG00000263293, ENSG00000263307, ENSG00000263312, ENSG00000263366, ENSG00000263370, ENSG00000263604, ENSG00000263620, ENSG00000263627, ENSG00000263648,
ENSG00000263682, ENSG00000263709, ENSG00000263748, ENSG00000263809, ENSG00000263873, ENSG00000263884, ENSG00000263917, ENSG00000263934, ENSG00000263958, ENSG00000263963, ENSG00000264057, ENSG00000264070, ENSG00000264093, ENSG00000264148, ENSG00000264187, ENSG00000264193, ENSG00000264246, ENSG00000264300, ENSG00000264431, ENSG00000264488, ENSG00000264527, ENSG00000264538, ENSG00000264545, ENSG00000264589, ENSG00000264668,
ENSG00000264714, ENSG00000264772, ENSG00000264845, ENSG00000264860, ENSG00000264914, ENSG00000264920, ENSG00000265008, ENSG00000265028, ENSG00000265179, ENSG00000265257, ENSG00000265261, ENSG00000265298, ENSG00000265342, ENSG00000265402, ENSG00000265451, ENSG00000265460, ENSG00000265469, ENSG00000265818, ENSG00000265888, ENSG00000265907, ENSG00000265982, ENSG00000266013, ENSG00000266036, ENSG00000266086, ENSG00000266149,
ENSG00000266202, ENSG00000266208, ENSG00000266283, ENSG00000266289, ENSG00000266304, ENSG00000266373, ENSG00000266441, ENSG00000266473, ENSG00000266501, ENSG00000266527, ENSG00000266604, ENSG00000266673, ENSG00000266824, ENSG00000266858, ENSG00000266865, ENSG00000266885, ENSG00000266904, ENSG00000266913, ENSG00000266929, ENSG00000266933, ENSG00000266946, ENSG00000266950, ENSG00000266955, ENSG00000266969, ENSG00000266988,
ENSG00000267001, ENSG00000267002, ENSG00000267014, ENSG00000267022, ENSG00000267047, ENSG00000267059, ENSG00000267110, ENSG00000267120, ENSG00000267121, ENSG00000267140, ENSG00000267144, ENSG00000267147, ENSG00000267165, ENSG00000267166, ENSG00000267173, ENSG00000267174, ENSG00000267179, ENSG00000267188, ENSG00000267191, ENSG00000267194, ENSG00000267199, ENSG00000267203, ENSG00000267228, ENSG00000267239, ENSG00000267261,
ENSG00000267265, ENSG00000267268, ENSG00000267278, ENSG00000267280, ENSG00000267282, ENSG00000267299, ENSG00000267312, ENSG00000267314, ENSG00000267315, ENSG00000267318, ENSG00000267321, ENSG00000267322, ENSG00000267325, ENSG00000267332, ENSG00000267334, ENSG00000267337, ENSG00000267340, ENSG00000267348, ENSG00000267360, ENSG00000267375, ENSG00000267383, ENSG00000267395, ENSG00000267396, ENSG00000267400, ENSG00000267416,
ENSG00000267417, ENSG00000267432, ENSG00000267446, ENSG00000267452, ENSG00000267472, ENSG00000267475, ENSG00000267477, ENSG00000267519, ENSG00000267530, ENSG00000267532, ENSG00000267550, ENSG00000267552, ENSG00000267581, ENSG00000267582, ENSG00000267591, ENSG00000267597, ENSG00000267598, ENSG00000267604, ENSG00000267642, ENSG00000267653, ENSG00000267658, ENSG00000267662, ENSG00000267676, ENSG00000267696, ENSG00000267699,
ENSG00000267733, ENSG00000267736, ENSG00000267737, ENSG00000267740, ENSG00000267750, ENSG00000267751, ENSG00000267760, ENSG00000267764, ENSG00000267767, ENSG00000267778, ENSG00000267827, ENSG00000267852, ENSG00000267858, ENSG00000267905, ENSG00000267920, ENSG00000267952, ENSG00000267980, ENSG00000267986, ENSG00000267990, ENSG00000268049, ENSG00000268061, ENSG00000268107, ENSG00000268133, ENSG00000268163, ENSG00000268173,
ENSG00000268186, ENSG00000268230, ENSG00000268266, ENSG00000268364, ENSG00000268400, ENSG00000268407, ENSG00000268510, ENSG00000268564, ENSG00000268581, ENSG00000268614, ENSG00000268643, ENSG00000268723, ENSG00000268744, ENSG00000268750, ENSG00000268758, ENSG00000268790, ENSG00000268804, ENSG00000268858, ENSG00000268870, ENSG00000268889, ENSG00000269014, ENSG00000269019, ENSG00000269026, ENSG00000269038, ENSG00000269054,
ENSG00000269107, ENSG00000269110, ENSG00000269118, ENSG00000269139, ENSG00000269145, ENSG00000269181, ENSG00000269243, ENSG00000269303, ENSG00000269307, ENSG00000269352, ENSG00000269388, ENSG00000269403, ENSG00000269476, ENSG00000269514, ENSG00000269533, ENSG00000269546, ENSG00000269549, ENSG00000269590, ENSG00000269622, ENSG00000269646, ENSG00000269737, ENSG00000269749, ENSG00000269755, ENSG00000269811, ENSG00000269859,
ENSG00000269921, ENSG00000269954, ENSG00000269961, ENSG00000269968, ENSG00000270024, ENSG00000270111, ENSG00000270136, ENSG00000270149, ENSG00000270177, ENSG00000270249, ENSG00000270252, ENSG00000270257, ENSG00000270269, ENSG00000270282, ENSG00000270299, ENSG00000270316, ENSG00000270324, ENSG00000270330, ENSG00000270332, ENSG00000270344, ENSG00000270354, ENSG00000270409, ENSG00000270412, ENSG00000270419, ENSG00000270421,
ENSG00000270435, ENSG00000270488, ENSG00000270504, ENSG00000270513, ENSG00000270516, ENSG00000270541, ENSG00000270549, ENSG00000270562, ENSG00000270604, ENSG00000270607, ENSG00000270612, ENSG00000270655, ENSG00000270665, ENSG00000270666, ENSG00000270673, ENSG00000270705, ENSG00000270706, ENSG00000270719, ENSG00000270761, ENSG00000270775, ENSG00000270797, ENSG00000270808, ENSG00000270811, ENSG00000270861, ENSG00000270876,
ENSG00000270896, ENSG00000270915, ENSG00000270954, ENSG00000270982, ENSG00000271002, ENSG00000271022, ENSG00000271040, ENSG00000271048, ENSG00000271099, ENSG00000271115, ENSG00000271119, ENSG00000271200, ENSG00000271202, ENSG00000271216, ENSG00000271219, ENSG00000271240, ENSG00000271251, ENSG00000271253, ENSG00000271330, ENSG00000271335, ENSG00000271349, ENSG00000271361, ENSG00000271380, ENSG00000271399, ENSG00000271418,
ENSG00000271443, ENSG00000271474, ENSG00000271484, ENSG00000271495, ENSG00000271509, ENSG00000271526, ENSG00000271538, ENSG00000271544, ENSG00000271560, ENSG00000271576, ENSG00000271581, ENSG00000271631, ENSG00000271680, ENSG00000271707, ENSG00000271714, ENSG00000271727, ENSG00000271741, ENSG00000271784, ENSG00000271849, ENSG00000271853, ENSG00000271855, ENSG00000271857, ENSG00000271880, ENSG00000271888, ENSG00000271890,
ENSG00000271894, ENSG00000271918, ENSG00000271938, ENSG00000271949, ENSG00000271980, ENSG00000271991, ENSG00000272053, ENSG00000272057, ENSG00000272068, ENSG00000272081, ENSG00000272086, ENSG00000272104, ENSG00000272135, ENSG00000272145, ENSG00000272146, ENSG00000272162, ENSG00000272164, ENSG00000272172, ENSG00000272192, ENSG00000272195, ENSG00000272205, ENSG00000272250, ENSG00000272259, ENSG00000272269, ENSG00000272273,
ENSG00000272277, ENSG00000272282, ENSG00000272384, ENSG00000272410, ENSG00000272438, ENSG00000272446, ENSG00000272455, ENSG00000272459, ENSG00000272502, ENSG00000272523, ENSG00000272524, ENSG00000272525, ENSG00000272556, ENSG00000272562, ENSG00000272617, ENSG00000272645, ENSG00000272647, ENSG00000272657, ENSG00000272662, ENSG00000272663, ENSG00000272677, ENSG00000272679, ENSG00000272692, ENSG00000272693, ENSG00000272694,
ENSG00000272710, ENSG00000272714, ENSG00000272721, ENSG00000272734, ENSG00000272741, ENSG00000272752, ENSG00000272762, ENSG00000272772, ENSG00000272822, ENSG00000272853, ENSG00000272865, ENSG00000272869, ENSG00000272884, ENSG00000272888, ENSG00000272894, ENSG00000272896, ENSG00000272916, ENSG00000272921, ENSG00000272931, ENSG00000272933, ENSG00000272967, ENSG00000272969, ENSG00000272980, ENSG00000272994, ENSG00000273004,
ENSG00000273007, ENSG00000273015, ENSG00000273025, ENSG00000273046, ENSG00000273047, ENSG00000273049, ENSG00000273062, ENSG00000273066, ENSG00000273084, ENSG00000273106, ENSG00000273112, ENSG00000273129, ENSG00000273137, ENSG00000273154, ENSG00000273155, ENSG00000273167, ENSG00000273179, ENSG00000273184, ENSG00000273189, ENSG00000273217, ENSG00000273249, ENSG00000273257, ENSG00000273269, ENSG00000273270, ENSG00000273272,
ENSG00000273291, ENSG00000273297, ENSG00000273299, ENSG00000273331, ENSG00000273340, ENSG00000273341, ENSG00000273345, ENSG00000273373, ENSG00000273432, ENSG00000273472, ENSG00000273484, ENSG00000273537, ENSG00000273571, ENSG00000273596, ENSG00000273654, ENSG00000273674, ENSG00000273677, ENSG00000273724, ENSG00000273734, ENSG00000273750, ENSG00000273796, ENSG00000273812, ENSG00000273904, ENSG00000273908, ENSG00000273933,
ENSG00000273961, ENSG00000273998, ENSG00000274086, ENSG00000274259, ENSG00000274265, ENSG00000274269, ENSG00000274293, ENSG00000274317, ENSG00000274322, ENSG00000274328, ENSG00000274381, ENSG00000274397, ENSG00000274414, ENSG00000274430, ENSG00000274527, ENSG00000274547, ENSG00000274562, ENSG00000274579, ENSG00000274605, ENSG00000274617, ENSG00000274655, ENSG00000274691, ENSG00000274730, ENSG00000274732, ENSG00000274755,
ENSG00000274760, ENSG00000274798, ENSG00000274823, ENSG00000274836, ENSG00000274844, ENSG00000274855, ENSG00000274874, ENSG00000274915, ENSG00000274922, ENSG00000274934, ENSG00000274949, ENSG00000275017, ENSG00000275078, ENSG00000275103, ENSG00000275121, ENSG00000275130, ENSG00000275157, ENSG00000275163, ENSG00000275198, ENSG00000275201, ENSG00000275234, ENSG00000275294, ENSG00000275312, ENSG00000275339, ENSG00000275372,
ENSG00000275386, ENSG00000275406, ENSG00000275461, ENSG00000275468, ENSG00000275550, ENSG00000275559, ENSG00000275592, ENSG00000275613, ENSG00000275630, ENSG00000275634, ENSG00000275645, ENSG00000275646, ENSG00000275674, ENSG00000275693, ENSG00000275733, ENSG00000275784, ENSG00000275827, ENSG00000275839, ENSG00000275905, ENSG00000275944, ENSG00000275945, ENSG00000275948, ENSG00000276067, ENSG00000276087, ENSG00000276089,
ENSG00000276116, ENSG00000276141, ENSG00000276156, ENSG00000276185, ENSG00000276206, ENSG00000276210, ENSG00000276229, ENSG00000276302, ENSG00000276362, ENSG00000276386, ENSG00000276418, ENSG00000276428, ENSG00000276494, ENSG00000276496, ENSG00000276528, ENSG00000276530, ENSG00000276538, ENSG00000276609, ENSG00000276627, ENSG00000276637, ENSG00000276650, ENSG00000276678, ENSG00000276680, ENSG00000276685, ENSG00000276784,
ENSG00000276805, ENSG00000276892, ENSG00000276958, ENSG00000276960, ENSG00000276991, ENSG00000277013, ENSG00000277072, ENSG00000277108, ENSG00000277112, ENSG00000277119, ENSG00000277133, ENSG00000277142, ENSG00000277188, ENSG00000277269, ENSG00000277324, ENSG00000277340, ENSG00000277413, ENSG00000277427, ENSG00000277444, ENSG00000277460, ENSG00000277466, ENSG00000277502, ENSG00000277509, ENSG00000277511, ENSG00000277524,
ENSG00000277542, ENSG00000277553, ENSG00000277563, ENSG00000277599, ENSG00000277602, ENSG00000277653, ENSG00000277672, ENSG00000277757, ENSG00000277782, ENSG00000277809, ENSG00000277830, ENSG00000277981, ENSG00000278004, ENSG00000278009, ENSG00000278013, ENSG00000278020, ENSG00000278041, ENSG00000278050, ENSG00000278072, ENSG00000278144, ENSG00000278275, ENSG00000278305, ENSG00000278324, ENSG00000278334, ENSG00000278388
